Disease: Cornelia de Lange syndrome 1
Species: Saccharomyces cerevisiae S288C
Database: Alliance of Genome Resources disease annotations
Description: A Cornelia de Lange syndrome characterized by facial dysmorphism, including low anterior hairline, arched eyebrows, synophrys, anteverted nares, maxillary prognathism, long philtrum, thin lips, and 'carp' mouth, in association with prenatal and postnatal growth retardation, impaired intellectual development, and, in many cases, upper limb anomalies that has material basis in heterozygous mutation in the NIPBL gene, which encodes a component of the cohesin complex, on chromosome 5p13.
Identifier: DOID:0080505
Synonyms: CDLS1
Parent terms: is a autosomal dominant disease; is a Cornelia de Lange syndrome
Evidence codes: IEA electronic annotation

Associated genes (1):
- SCC2 (cohesin-loading factor complex subunit SCC2): implicated via orthology, IEA based on NIPBL (Hsa), Nipbl (Mmu)
